congenital anomalies of the kidney and urinary tract 2
Drosophila melanogaster, Alliance of Genome Resources disease annotations

A congenital anomalies of the kidney and urinary tract that has material basis in heterozygous mutation in the TBX18 gene on chromosome 6q14.

Identifier: DOID:0080207
Synonyms: CAKUT2; congenital anomalies of kidney and urinary tract 2; Hydronephrosis Due To Pujo; MCRD; Multicystic Renal Dysplasia, Bilateral; pelvi-ureteric junction obstruction
Parent terms: is a congenital anomalies of the kidney and urinary tract; is a ureteropelvic junction obstruction; is a hydronephrosis; is a ureteral obstruction; is a Multicystic Dysplastic Kidney
Evidence codes: IEA electronic annotation

Associated genes (2):
- Timp (Tissue inhibitor of metalloproteases): marker via orthology, IEA based on TIMP1 (Hsa)
- dpp (decapentaplegic): implicated via orthology, IEA based on BMP4 (Hsa)
